Organism: Homo sapiens
Source: Enrichr library GO Molecular Function 2026
Set type: genes annotated to a Gene Ontology molecular function
Resource: http://www.geneontology.org/

Genes (42):
PUS1, DDX60, ENDOV, IGHMBP2, A1CF, ILF3, SRA1, DDX11, ZCCHC13, IFIT5, TLR7, POLR2G, AGO1, DHX58, RBM11, RIGI, ZFR2, IFIH1, STRBP, HNRNPU, CNBP, U2AF2, HNRNPA1, HNRNPF, AGO4,
RBM7, DDX3X, AGO2, SNRPC, DHX9, FMR1, TLR8, PTBP1, EXOSC10, FXR1, LACTB2, AQR, LONP1, DDX60L, AGO3, ZFR, JMJD6

Gene set: Single-stranded RNA Binding (GO:0003727)
